abnormal pulmonary alveolus wall morphology
Mus musculus, Mouse Genome Informatics, Mammalian Phenotype annotations of single-gene genotypes

any structural anomaly in the tissue that encloses the alveolar space of the lung

Identifier: MP:0010903
Synonyms: abnormal pulmonary alveolar wall morphology
Parent terms: is a abnormal pulmonary alveolus morphology
Child terms with annotated genes: increased pulmonary alveolus wall thickness (8); decreased pulmonary alveolus wall thickness (4)

Genes whose perturbation gives this phenotype (8):
- Cebpa (CCAAT/enhancer binding protein alpha): Cebpa<tm1Gjd>/Cebpa<tm1Gjd> PMID:11683182
- Rab38 (RAB38, member RAS oncogene family): Rab38<cht>/Rab38<cht> PMID:18832574
- Rcn3 (reticulocalbin 3, EF-hand calcium binding domain): Rcn3<tm1Rzm>/Rcn3<tm1Rzm> PMID:26252542
- Slc2a10 (solute carrier family 2 (facilitated glucose transporter), member 10): Slc2a10<G128E>/Slc2a10<G128E> PMID:19028722
- Fut8 (fucosyltransferase 8): Fut8<tm1Nta>/Fut8<tm1Nta> PMID:19179362
- Wwtr1 (WW domain containing transcription regulator 1): Wwtr1<tm1Benj>/Wwtr1<tm1Benj> PMID:17636028; Wwtr1<tm1Benj>/Wwtr1<tm1Benj>
- Phf14 (PHD finger protein 14): Phf14<tm1Take>/Phf14<tm1Take> PMID:22730381
- Socs1 (suppressor of cytokine signaling 1): Socs1<tm1Wehi>/Socs1<tm1Wehi> PMID:9826711

Further genes annotated to more specific terms (11):
Crb3, Dkc1, Fbn1, Glce, Gprasp3, Nabp2, Pecam1, Psen2, Slc35c1, Spta1, Timp3
